Organism: Homo sapiens
Source: Rat Genome Database disease ontology annotations
Evidence codes: EXP inferred from experiment; IAGP association of genotype and phenotype; IEP expression pattern; ISO sequence orthology

Genes annotated directly (16):
- ABO (ABO, alpha 1-3-N-acetylgalactosaminyltransferase and alpha 1-3-galactosyltransferase): EXP from CTD PMID:22387998
- ACO1 (aconitase 1): ISO PMID:19342511
- CFTR (CF transmembrane conductance regulator): ISO PMID:15905414
- EGR1 (early growth response 1): ISO PMID:24385009
- IL27 (interleukin 27): IEP PMID:31702083
- KCNA1 (potassium voltage-gated channel subfamily A member 1): IAGP from ClinVar PMID:28492532
- NOS2 (nitric oxide synthase 2): EXP from CTD PMID:12481160
- PLA2G4A (phospholipase A2 group IVA): EXP from CTD PMID:18451993
- PSCA (prostate stem cell antigen): EXP from CTD PMID:22387998
- PTGS2 (prostaglandin-endoperoxide synthase 2): EXP from CTD PMID:12481160
- SETD5 (SET domain containing 5): IAGP from ClinVar PMID:25741868
- SLC11A2 (solute carrier family 11 member 2): ISO PMID:19342511
- STAT3 (signal transducer and activator of transcription 3): ISO PMID:24385009
- TFRC (transferrin receptor): ISO PMID:19342511
- TGFB1 (transforming growth factor beta 1): EXP from CTD PMID:12868675
- VEGFA (vascular endothelial growth factor A): ISO PMID:18622701

Disease: duodenal ulcer
A PEPTIC ULCER located in the DUODENUM.
Identifier: DOID:1724
Synonyms: Curling's ulcer; Curling's ulcers; Curling ulcer; duodenal ulcers; stress ulcer
Parent terms: is a peptic ulcer disease
